Organism: Gallus gallus
Source: Gene Ontology annotations
Aspect: molecular function
Evidence codes: IBA biological aspect of ancestor; IEA electronic annotation

Genes annotated directly (1):
- ABCB11 (ATP binding cassette subfamily B member 11): enables, IBA; IEA

GO term: canalicular bile acid transmembrane transporter activity
The directed movement of bile acid and bile salts out of a hepatocyte and into the bile canaliculus by means of an agent such as a transporter or pore. Bile canaliculi are the thin tubes formed by hepatocyte membranes. Bile acids are any of a group of steroid carboxylic acids occurring in bile, where they are present as the sodium salts of their amides with glycine or taurine.
Identifier: GO:0015126
Parent terms: is a bile acid transmembrane transporter activity
